Organism: Homo sapiens
Source: ChEA3 tissue library, endocrine glands
Content: genes co-expressed with the factor in samples of this tissue

Co-expressed genes (300):
ITPKB, ZFX, SPNS2, TEP1, CUL9, ATMIN, ZZEF1, ZBP1, CYB5R4, DNM2, IRF4, BTBD7, ZNF532, NCOA6, ZNF366, LRRFIP1, RP11-381O7.3, KHNYN, ZBTB7A, RP11-544A12.5, MTCL1, KLC1, KCNB1, BIRC3, PPM1B,
SPEN, CLIP1, CDK19, GMIP, RASA2, ANKRD29, ZNF670-ZNF695, SLC9A7, ZSCAN5A, MPRIP, TNFRSF19, ITK, APAF1, PHLPP2, HSPE1P10, AGPAT3, ANK3, STAT3, VWA2, CNOT1, KDM3B, ITGA4, PAOX, CIITA, NPM1P34,
MGAT4A, SP3, GCFC2, ARID2, DCAF16, MLXIP, SIN3B, TNRC18, MAN1A2, WNT9B, IFT81, PTPRJ, TPK1, RAB42, MLLT6, TRAF3, CDC42SE1, MTCO2P2, PLSCR1, PHACTR3, SSH2, ANKRD11, SERPINA10, RNF207, DDX42,
DNAJC18, PMEL, TCF7L2, NEDD9, RIPOR2, CCSER2, TAGAP, RHBDD1, GAK, ICOS, SPP2, ATP9A, FOLH1, SIN3A, ZNF180, DENND2A, MICAL3, ARHGEF28, RP11-797H7.1, SNX19, ANGEL2, FOXJ2, RAPGEF1, SLC7A10, HSPB2,
ATL3, C6orf89, PTGDR, ANKFY1, COX4I1P2, HSPB2-C11orf52, IFNAR2, SATB1, DENND6A, ZNF41, WDR74, ARF1P2, DYNC2H1, SLC6A4, MTHFD2P2, DAOA, FAM47B, CCR7, TLK1, GLIPR1L2, UBAP2L, CYP51A1P1, SPATA2L, MDGA1, UBE2F-SCLY,
RP11-958N24.1, ITGAL, CCT8P1, SUN1, WDFY4, ADRB1, PNPLA5, METTL25B, CYP2R1, IFIH1, PRPSAP1, SETD1B, PPP4R3B, CFAP20DC, RXRA, PI4KA, MBP, SYT16, ATG13, RBL2, MYBBP1A, NDNF, FAM13A, PIK3R3, UGDH,
DOCK2, SH3TC1, SLC30A6, AC013264.1, MYCBP2, SCAF11, ADAR, TMPRSS7, RP11-613F7.1, WIPF1, RP11-111F16.2, INSYN2B, SNCAIP, EEF1GP7, ZNF606, SNX29, IKZF1, SPG11, ARHGEF12, ZDHHC15, CREBBP, VASH2, CEMIP2, PEAK3, LRP3,
HLA-E, SSPOP, DLG1, TRAT1, H3P36, PRKCH, ABR, RP4-803A2.1, NMRK1, EEF1GP3, ITGAX, YY1AP1, ZNF740, EHD4, AC013461.1, RP11-57C19.2, PGM2L1, MAP3K10, CDK13, TMTC2, CCDC196, PAIP2B, DYNC1I2, ACSL1, RCSD1,
CABIN1, GAPDHP62, ZNF831, C10orf71, CTB-133G6.1, ARFGEF1, AC104389.2, CEP78, KCNC4, NUMA1, TBC1D2B, SH2D3C, KIRREL3, FAM168A, ALOX15, PTPRC, SPTAN1, DOCK1, PIK3CG, ST13P15, TPGS1, WAPL, DENND11, AP2A2, GOLGA6L1,
ATM, TXNDC5, LTO1, ERAP1, CAPRIN1, HHIPL1, SF3A1, KIF21B, LRCH1, L3MBTL4, ZNF318, EIF4EBP2, FCRL1, INTS1, AAK1, PIK3C2B, CELSR1, LRP6, CARD8, BRD2, LPIN1, ZDHHC23, MICAL1, CBFA2T2, CD4,
MAP3K14, PPFIBP1, SPATA31C1, AMOTL1, PAQR7, ARHGAP35, KIF1C, RP11-540D14.8, DGKA, ARID1B, MDM4, ZFP14, SMARCA2, CLMN, MAP3K8, SLC9D1, BMPR1A, EVC, SAMD4B, PRRC2C, POGLUT3, CEP350, TRIM14, RPS12P26, MYO1B,
ZNF879, TRANK1, CDC42BPB, ZSCAN23, SNRNP200, SIDT1, USP7, USP24, AGAP1, CYTIP, SFMBT2, NSFP1, SIK2, EPB41L4A, TMEM63A, RP11-467J12.4, SLC38A1, GRM3, SGPP2, NOTCH1, KDM4A, RPS27P29, RP1-228H13.1, GTF2I, GOPC

Transcription factor: KDM2B (lysine demethylase 2B)
